Organism: Homo sapiens
Source: Harmonizome dataset GeneRIF Biological Term Annotations
Set type: biological term
Association: gene-biological term associations from literature-supported statements describing functions of genes
Measurement: association by literature curation

Genes (16):
B2M, CCN2, CHRM2, CHRM3, F2, GJA1, HSF1, HSP90AA1, IL1B, IL6, LYZ, MAPK1, MUC16, SNCA, SPINT2, TLR6

Gene set: hydrostatic
